Organism: Sus scrofa
Source: Gene Ontology annotations
Aspect: biological process
Evidence codes: IBA biological aspect of ancestor

Genes annotated directly (1):
- PALS1 (protein associated with LIN7 1, MAGUK p55 family member): involved in, IBA

GO term: establishment or maintenance of polarity of embryonic epithelium
Any cellular process that results in the specification, formation or maintenance of anisotropic intracellular organization of epithelial cells in an embryo.
Identifier: GO:0016332
Parent terms: is a establishment or maintenance of cell polarity; part of morphogenesis of embryonic epithelium
